# NUCB2

Organism: Homo sapiens
Source: miEAA, NPInter mature

microRNAs (128):
- hsa-miR-101-3p
- hsa-miR-1183
- hsa-miR-1193
- hsa-miR-1206
- hsa-miR-1236-3p
- hsa-miR-1237-3p
- hsa-miR-1248
- hsa-miR-1255a
- hsa-miR-1255b-5p
- hsa-miR-1262
- hsa-miR-127-3p
- hsa-miR-1276
- hsa-miR-1279
- hsa-miR-129-2-3p
- hsa-miR-1293
- hsa-miR-130a-3p
- hsa-miR-141-3p
- hsa-miR-142-3p
- hsa-miR-144-3p
- hsa-miR-145-3p
- hsa-miR-146a-3p
- hsa-miR-148a-3p
- hsa-miR-148b-3p
- hsa-miR-154-3p
- hsa-miR-16-1-3p
- hsa-miR-16-2-3p
- hsa-miR-192-3p
- hsa-miR-193a-3p
- hsa-miR-195-3p
- hsa-miR-198
- hsa-miR-200b-3p
- hsa-miR-200c-3p
- hsa-miR-2054
- hsa-miR-2114-3p
- hsa-miR-2116-3p
- hsa-miR-215-5p
- hsa-miR-218-1-3p
- hsa-miR-22-3p
- hsa-miR-2278
- hsa-miR-26a-1-3p
- hsa-miR-26a-2-3p
- hsa-miR-27b-3p
- hsa-miR-298
- hsa-miR-3065-3p
- hsa-miR-30a-3p
- hsa-miR-30b-3p
- hsa-miR-30c-1-3p
- hsa-miR-30d-3p
- hsa-miR-30e-3p
- hsa-miR-3137
- hsa-miR-3138
- hsa-miR-3139
- hsa-miR-3140-3p
- hsa-miR-3145-3p
- hsa-miR-3168
- hsa-miR-3180-3p
- hsa-miR-330-3p
- hsa-miR-335-3p
- hsa-miR-338-3p
- hsa-miR-33a-3p
- hsa-miR-340-3p
- hsa-miR-346
- hsa-miR-34b-3p
- hsa-miR-369-3p
- hsa-miR-374a-3p
- hsa-miR-374b-3p
- hsa-miR-378c
- hsa-miR-379-3p
- hsa-miR-380-3p
- hsa-miR-383-5p
- hsa-miR-411-3p
- hsa-miR-4267
- hsa-miR-4274
- hsa-miR-4277
- hsa-miR-4279
- hsa-miR-429
- hsa-miR-4297
- hsa-miR-4299
- hsa-miR-4303
- hsa-miR-4307
- hsa-miR-431-3p
- hsa-miR-4311
- hsa-miR-4329
- hsa-miR-452-3p
- hsa-miR-487a-3p
- hsa-miR-492
- hsa-miR-501-3p
- hsa-miR-511-5p
- hsa-miR-519a-3p
- hsa-miR-519b-3p
- hsa-miR-519c-3p
- hsa-miR-520a-3p
- hsa-miR-525-3p
- hsa-miR-526b-3p
- hsa-miR-532-3p
- hsa-miR-548a-5p
- hsa-miR-548b-3p
- hsa-miR-548c-3p
- hsa-miR-548d-3p
- hsa-miR-548g-3p
- hsa-miR-548h-5p
- hsa-miR-548i
- hsa-miR-548j-5p
- hsa-miR-548q
- hsa-miR-548w
- hsa-miR-549a-3p
- hsa-miR-552-3p
- hsa-miR-559
- hsa-miR-573
- hsa-miR-578
- hsa-miR-579-3p
- hsa-miR-587
- hsa-miR-593-3p
- hsa-miR-628-3p
- hsa-miR-630
- hsa-miR-631
- hsa-miR-634
- hsa-miR-636
- hsa-miR-643
- hsa-miR-664a-3p
- hsa-miR-708-3p
- hsa-miR-766-3p
- hsa-miR-770-5p
- hsa-miR-889-3p
- hsa-miR-9-3p
- hsa-miR-93-3p
- hsa-miR-99a-3p
- hsa-miR-99b-3p
